# complement-mediated synapse pruning (GO:0150062)

Organism: Homo sapiens
Source: miEAA, GO Annotations indirect mature

microRNAs (112):
hsa-miR-122-5p, hsa-miR-1227-3p, hsa-miR-1247-3p, hsa-miR-127-5p, hsa-miR-1273h-5p, hsa-miR-1297, hsa-miR-1304-3p, hsa-miR-1306-5p, hsa-miR-1307-3p, hsa-miR-149-3p, hsa-miR-1827, hsa-miR-216a-5p, hsa-miR-216b-5p, hsa-miR-219b-3p, hsa-miR-25-5p, hsa-miR-26a-5p, hsa-miR-26b-5p, hsa-miR-302f, hsa-miR-30b-3p, hsa-miR-30c-1-3p, hsa-miR-30c-2-3p, hsa-miR-3135b, hsa-miR-3192-5p, hsa-miR-3199, hsa-miR-320e,
hsa-miR-335-5p, hsa-miR-34a-5p, hsa-miR-365a-5p, hsa-miR-365b-5p, hsa-miR-3689a-3p, hsa-miR-3689b-3p, hsa-miR-3689c, hsa-miR-3689d, hsa-miR-377-5p, hsa-miR-3928-5p, hsa-miR-3929, hsa-miR-4252, hsa-miR-4284, hsa-miR-4432, hsa-miR-4438, hsa-miR-4465, hsa-miR-4478, hsa-miR-4486, hsa-miR-4522, hsa-miR-4537, hsa-miR-455-3p, hsa-miR-4635, hsa-miR-4638-5p, hsa-miR-4649-3p, hsa-miR-4649-5p,
hsa-miR-4722-5p, hsa-miR-4728-5p, hsa-miR-4768-3p, hsa-miR-4772-3p, hsa-miR-4793-3p, hsa-miR-485-5p, hsa-miR-5001-3p, hsa-miR-504-3p, hsa-miR-513c-5p, hsa-miR-514b-5p, hsa-miR-5186, hsa-miR-550b-2-5p, hsa-miR-552-3p, hsa-miR-562, hsa-miR-5690, hsa-miR-5697, hsa-miR-5698, hsa-miR-589-3p, hsa-miR-6086, hsa-miR-6134, hsa-miR-6499-3p, hsa-miR-6504-3p, hsa-miR-6512-3p, hsa-miR-6516-5p, hsa-miR-658,
hsa-miR-661, hsa-miR-665, hsa-miR-6720-5p, hsa-miR-6722-5p, hsa-miR-6729-5p, hsa-miR-6741-3p, hsa-miR-6779-5p, hsa-miR-6780a-5p, hsa-miR-6785-5p, hsa-miR-6787-3p, hsa-miR-6788-5p, hsa-miR-6799-5p, hsa-miR-6806-3p, hsa-miR-6808-5p, hsa-miR-6819-3p, hsa-miR-6849-3p, hsa-miR-6851-5p, hsa-miR-6877-3p, hsa-miR-6880-5p, hsa-miR-6883-5p, hsa-miR-6884-5p, hsa-miR-6889-3p, hsa-miR-6890-3p, hsa-miR-6893-5p, hsa-miR-7106-5p,
hsa-miR-7151-3p, hsa-miR-7160-5p, hsa-miR-766-3p, hsa-miR-7703, hsa-miR-7843-3p, hsa-miR-7847-3p, hsa-miR-8052, hsa-miR-887-5p, hsa-miR-890, hsa-miR-939-3p, hsa-miR-940, hsa-miR-98-5p
